chromosome 15q13.3 microdeletion syndrome
Danio rerio, Alliance of Genome Resources disease annotations

A chromosomal deletion syndrome that is characterized by intellectual dsability, developmental delay, autism spectrum disorder and seizure, has material basis in autosomal dominant inheritance of partial deletion of the long arm of chromosome 15.

Identifier: DOID:0060394
Synonyms: 15q13.3 microdeletion; 15q13.3 microdeletion syndrome; chromosome 15q13.3 deletion syndrome
Parent terms: is a chromosomal deletion syndrome; is a intellectual disability; is a visual epilepsy
Evidence codes: IEA electronic annotation

Associated genes (5):
- otud7a (OTU deubiquitinase 7A): implicated via orthology, IEA based on Otud7a (Mmu)
- trpm1a (transient receptor potential cation channel, subfamily M, member 1a): implicated via orthology, IEA based on Trpm (Dme)
- trpm3 (transient receptor potential cation channel, subfamily M, member 3): implicated via orthology, IEA based on Trpm (Dme)
- trpm6 (transient receptor potential cation channel, subfamily M, member 6): implicated via orthology, IEA based on Trpm (Dme)
- trpm7 (transient receptor potential cation channel, subfamily M, member 7): implicated via orthology, IEA based on Trpm (Dme)
